Organism: Mus musculus
Source: Gene Ontology annotations
Aspect: molecular function
Evidence codes: IBA biological aspect of ancestor; IDA direct assay; IEA electronic annotation; IMP mutant phenotype; ISO sequence orthology; ISS sequence or structural similarity; TAS traceable author statement

Genes annotated directly (3):
- Tut1 (terminal uridylyl transferase 1, U6 snRNA-specific): enables, IEA; ISS; IBA; ISO
- Tut4 (terminal uridylyl transferase 4): enables, IDA PMID:19701194; IDA PMID:28671666; IMP (part of polyuridylation-dependent mRNA catabolic process) PMID:28792939; TAS; 3 more
- Tut7 (terminal uridylyl transferase 7): enables, IMP PMID:28792939; TAS; IEA; ISS; 2 more

GO term: RNA uridylyltransferase activity
Catalysis of the reaction: UTP + RNA(n) = diphosphate + RNA(n+1).
Identifier: GO:0050265
Synonyms: poly(U) polymerase activity; polynucleotide uridylyltransferase activity; UTP:RNA uridylyltransferase activity
Parent terms: is a uridylyltransferase activity; is a catalytic activity, acting on RNA
